# glutathione transferase activity

Organism: Aspergillus nidulans FGSC A4
Source: Gene Ontology annotations
Aspect: molecular function
Evidence codes: IBA biological aspect of ancestor; IDA direct assay; IEA electronic annotation

Catalysis of the reaction: RX + glutathione = an S-substituted glutathione + a halide anion + H+.

Genes annotated directly (3):
- ANIA_04215 (glutaredoxin): enables, IEA
- ANIA_06024 (protein gstB): enables, IDA PMID:19171936; IBA
- glr1 (glutathione-disulfide reductase glrA): enables, IDA PMID:19171936

Genes annotated directly: enables, IBA (7):
- ANIA_04905 (protein gstA)
- ANIA_03298 (putative DSBA family oxidoreductase)
- ANIA_09299 (glutathione S-transferase family protein)
- ANIA_00401 (uncharacterized protein)
- ANIA_02948 (glutathione S-transferase family protein)
- maiA (maleylacetoacetate isomerase maiA)
- ANIA_06158 (MAPEG family protein)

Genes annotated directly: enables, IBA; IEA (7):
- ANIA_00629 (glutathione S-transferase)
- ANIA_03255 (glutathione S-transferase family protein)
- ANIA_03849 (putative 2-hydroxychromene-2-carboxylate isomerase)
- ANIA_05831 (uncharacterized protein)
- ANIA_06936 (2-hydroxychromene-2-carboxylate isomerase)
- ANIA_10273 (glutathione S-transferase family protein)
- ANIA_10379 (putative cell wall organization protein/glutathione transferase (Gto3))

Identifier: GO:0004364
Synonyms: glutathione conjugation reaction
Parent terms: is a transferase activity, transferring alkyl or aryl (other than methyl) groups
